nuclear steroid receptor activity
Rattus norvegicus, Gene Ontology annotations

A nuclear receptor activity regulated by steroid binding and modulating the transcription of specific gene sets transcribed by RNA polymerase II.

Identifier: GO:0003707
Parent terms: is a nuclear receptor activity
Child terms with annotated genes: nuclear glucocorticoid receptor activity (1); nuclear estrogen receptor activity (4)
Aspect: molecular function
Evidence codes: IBA biological aspect of ancestor; IDA direct assay; IEA electronic annotation; IMP mutant phenotype; ISO sequence orthology; ISS sequence or structural similarity; TAS traceable author statement

Genes annotated directly (11):
- Abhd2 (abhydrolase domain containing 2, acylglycerol lipase): enables, ISO
- Ar (androgen receptor): enables, ISO
- Esr1 (estrogen receptor 1): enables, IDA PMID:17928626; IEA
- Esr2 (estrogen receptor 2): enables, IDA PMID:17928626; IEA
- Nr1h3 (nuclear receptor subfamily 1, group H, member 3): enables, TAS PMID:11781314
- Nr3c2 (nuclear receptor subfamily 3, group C, member 2): enables, IMP PMID:17260968
- Olr59 (olfactory receptor 59): enables, ISS; ISO
- Paqr8 (progestin and adipoQ receptor family member 8): enables, IBA
- Pgr (progesterone receptor): enables, IMP PMID:11113338; IEA; ISO
- Ppara (peroxisome proliferator activated receptor alpha): enables, TAS PMID:12189208; IEA; ISO
- Rxra (retinoid X receptor alpha): enables, TAS PMID:12105223; IEA

Genes annotated directly: enables, IEA (5):
- Rxrb (retinoid X receptor beta)
- Esrra (estrogen related receptor, alpha)
- Esrrb (estrogen-related receptor beta)
- Rxrg (retinoid X receptor gamma)
- Esrrg (estrogen-related receptor gamma)

Further genes annotated to more specific terms (3):
- Gper1 (G protein-coupled estrogen receptor 1)
- Nr3c1 (nuclear receptor subfamily 3, group C, member 1)
- Pde3a (phosphodiesterase 3A)
